Organism: Caenorhabditis elegans
Source: Alliance of Genome Resources disease annotations
Evidence codes: IEA electronic annotation

Associated genes (27):
- bbs-9 (Protein pthb1 homolog): implicated via orthology, IEA based on BBS9 (Hsa)
- cdc-48.1 (Transitional endoplasmic reticulum ATPase homolog 1): implicated via orthology, IEA based on TER94 (Dme)
- cdc-48.2 (Transitional endoplasmic reticulum ATPase homolog 2): implicated via orthology, IEA based on TER94 (Dme)
- crn-3 (Exosome complex component 10 homolog): implicated via orthology, IEA based on Exosc10 (Mmu)
- ctbp-1 (C-terminal-binding protein 1): implicated via orthology, IEA based on CtBP (Dme)
- cyk-1 (WAPL domain-containing protein): implicated via orthology, IEA based on DIAPH2 (Hsa)
- dis-3 (putative exosome complex exonuclease RRP44): implicated via orthology, IEA based on DIS3 (Hsa), DIS3 (Sce), Dis3 (Dme)
- dmd-4 (Doublesex- and mab-3-related transcription factor dmd-4): implicated via orthology, IEA based on dmrt93B (Dme)
- exo-1 (Exonuclease 1): implicated via orthology, IEA based on EXO1 (Sce)
- F43E2.11 (Peptidylprolyl isomerase): implicated via orthology, IEA based on Mtch (Dme)
- helq-1 (Helicase POLQ-like): implicated via orthology, IEA based on Helq (Mmu)
- him-14 (MutS protein homolog him-14): implicated via orthology, IEA based on MSH4 (Hsa)
- mlh-1 (DNA mismatch repair protein S5 domain-containing protein): implicated via orthology, IEA based on MLH1 (Sce)
- mrp-6 (Multidrug resistance-associated protein lethal(2)03659): implicated via orthology, IEA based on Cftr (Dme)
- mrpl-50 (Large ribosomal subunit protein mL50): implicated via orthology, IEA based on mRpL50 (Dme)
- mrps-22 (Mitochondrial Ribosomal Protein, Small): implicated via orthology, IEA based on mRpS22 (Dme)
- msh-2 (DNA mismatch repair proteins mutS family domain-containing protein): implicated via orthology, IEA based on MSH2 (Sce)
- msh-5 (MutS protein homolog 5): implicated via orthology, IEA based on MSH5 (Sce)
- msh-6 (DNA mismatch repair protein): implicated via orthology, IEA based on MSH6 (Sce)
- mtch-1 (Mitochondrial carrier): implicated via orthology, IEA based on Mtch (Dme)
- pfs-2 (pre-mRNA 3' end processing protein pfs-2): implicated via orthology, IEA based on Wdr33 (Dme)
- polg-1 (DNA-directed DNA polymerase): implicated via orthology, IEA based on POLG (Hsa)
- prg-1 (Piwi-like protein 1): implicated via orthology, IEA based on piwi (Dme)
- rad-51 (DNA repair protein RAD51 homolog): implicated via orthology, IEA based on RAD51 (Sce)
- rpc-25 (DNA-directed RNA polymerase III subunit RPC8): implicated via orthology, IEA based on Polr3h (Mmu)
- set-16 (PHD-type domain-containing protein): implicated via orthology, IEA based on trr (Dme)
- toe-4 (RING-type domain-containing protein): implicated via orthology, IEA based on Rnf111 (Mmu)

Further genes annotated to more specific terms (6):
csb-1, nhr-25, F53H4.6, scc-3, pes-1, bnc-1

Disease: primary ovarian insufficiency
An ovarian disease where ovaries do not produce estrogen despite high levels of circulating gonadotropins in women under 40.
Identifier: DOID:5426
Synonyms: gonadotropin resistant ovary syndrome; INHERITED PRIMARY OVARIAN FAILURE; POF; premature ovarian failure; premature ovarian insufficiency; resistant ovary syndrome
Parent terms: is a Primary Ovarian Failure
Child terms with annotated genes: primary ovarian insufficiency 2A (1); primary ovarian insufficiency 3 (1); primary ovarian insufficiency 7 (1); primary ovarian insufficiency 8 (1); primary ovarian insufficiency 11 (2); primary ovarian insufficiency 13 (1); primary ovarian insufficiency 16 (1)
